GO term: peptidase activity
Species: Escherichia coli K-12
Database: Gene Ontology annotations
Description: Catalysis of the hydrolysis of a peptide bond. A peptide bond is a covalent bond formed when the carbon atom from the carboxyl group of one amino acid shares electrons with the nitrogen atom from the amino group of a second amino acid.
Identifier: GO:0008233
Synonyms: hydrolase, acting on peptide bonds; peptide hydrolase activity; protease activity
Parent terms: is a hydrolase activity; is a catalytic activity, acting on a protein
Child terms with annotated genes: endopeptidase activity (49); ATP-dependent peptidase activity (9); cysteine-type peptidase activity (3); serine-type peptidase activity (33); metallopeptidase activity (36); exopeptidase activity (40); omega peptidase activity (3); ubiquitin-like protein peptidase activity (1); aspartic-type peptidase activity (4); threonine-type peptidase activity (4)
Aspect: molecular function
Evidence codes: EXP inferred from experiment; IBA biological aspect of ancestor; IDA direct assay; IEA electronic annotation; IMP mutant phenotype

Genes annotated directly (14):
- degP (periplasmic serine endoprotease DegP): enables, IDA PMID:18505836; IDA PMID:19255437
- degQ (periplasmic serine endoprotease): enables, IDA PMID:8830688
- degS (serine endoprotease): enables, IMP PMID:19836340
- gspO (cryptic type II secretion system prepilin peptidase): enables, EXP PMID:8655552
- lepB (signal peptidase I): enables, IDA PMID:15195997; IMP PMID:15598653; IEA
- lit (cell death peptidase Lit): enables, IDA PMID:9501186
- lon (Lon protease): enables, IDA PMID:9720920; IBA
- mepA (peptidoglycan DD-endopeptidase/peptidoglycan LD-endopeptidase): enables, IDA PMID:1369491; IMP PMID:2187143
- pepB (aminopeptidase B): enables, IBA
- pepE (peptidase E): enables, IDA PMID:9928148
- pqqL (periplasmic metalloprotease): enables, IDA PMID:31613892
- prlC (oligopeptidase A): enables, IDA PMID:7691339; IEA
- tesA (multifunctional acyl-CoA thioesterase I and protease I and lysophospholipase L1): enables, IDA PMID:8432696
- ycbZ (putative ATP-dependent protease YcbZ): enables, IBA

Genes annotated directly: enables, IEA (14):
- bepA (beta-barrel assembly-enhancing protease)
- dcp (peptidyl-dipeptidase Dcp)
- ftsH (ATP-dependent zinc metalloprotease FtsH)
- hslU (ATPase component of the HslVU protease)
- hslV (peptidase component of the HslVU protease)
- hyaD (putative hydrogenase 1 maturation protease HyaD)
- hybD (hydrogenase 2 maturation protease)
- hycI (hydrogenase 3 maturation protease)
- PBP1Balpha
- pbpG (peptidoglycan DD-endopeptidase PbpG)
- pepQ (Xaa-Pro dipeptidase)
- ptrB (oligopeptidase B)
- sohB (S49 peptidase family protein)
- sppA (protease IV, a signal peptide peptidase)

Further genes annotated to more specific terms (68):
lexA, map, sgcX, frvX, ptrA, ggt, ampH, yafL, tldE, ypdF, ybeY, yjfP, glpG, clpX, ydgD, ldtC, dacB, mpaA, elaD, rseP, ftsI, ldtA, iadA, ypdE, mepK,
actS, pepA, yifB, mtfA, abgB, tsaB, ytfB, clpA, ldcA, pepN, ycaL, loiP, ldtE, dpaA, yfbL, mrcA, tldD, ompT, yfeW, iaaA, mepH, dacD, pepD, mepS, nlpD,
nlpC, pepP, prc, htpX, clpP, pppA, mepM, ddpX, iap, mrdA, dacA, lspA, ldtB, envC, abgA, pepT, ldtD, dacC
